# cellular response to gold(3+)

Organism: Rattus norvegicus
Source: Gene Ontology annotations
Aspect: biological process
Evidence codes: IEP expression pattern

Any process that results in a change in state or activity of a cell (in terms of movement, secretion, enzyme production, gene expression, etc.) as a result of a gold(3+) stimulus.

Genes annotated directly (1):
- Ppp1r15a (protein phosphatase 1, regulatory subunit 15A): involved in, IEP PMID:16206274

Identifier: GO:1904312
Parent terms: is a cellular response to metal ion; is a response to gold(3+)
